# kinetochore assembly

Organism: Xenopus laevis
Source: Gene Ontology annotations
Aspect: biological process
Evidence codes: IEA electronic annotation

The aggregation, arrangement and bonding together of a set of components to form the kinetochore, a multisubunit complex that is located at the centromeric region of DNA and provides an attachment point for the spindle microtubules.

Genes annotated directly: acts upstream of or within, IEA (5):
cenpc.L, cenph.L, cenpk.L, cenpo.L, cenpt.L

Further genes annotated to more specific terms (3):
- cenpn.L (centromere protein N L homeolog)
- cenpn.S (centromere protein N S homeolog)
- cenpp.L (centromere protein P L homeolog)

Identifier: GO:0051382
Parent terms: is a kinetochore organization; is a protein-containing complex assembly; is a membraneless organelle assembly
Child terms with annotated genes: CENP-A containing chromatin assembly (3)
